microRNA set: Memo1
Species: Mus musculus
Database: miEAA, miRTarBase mature

microRNAs (8):
mmu-miR-142a-5p mmu-miR-340-5p mmu-miR-344h-3p mmu-miR-466f-3p mmu-miR-466q mmu-miR-467f mmu-miR-568 mmu-miR-669c-3p
